Organism: Homo sapiens
Source: Harmonizome dataset GO Biological Process Annotations 2025
Set type: biological process
Association: gene-biological process associations from curated gene annotations
Measurement: association by literature curation

Genes (29):
POT1, PIF1, NOP10, XRCC5, TERF2IP, DKC1, ACD, DCLRE1B, ZBTB48, STN1, GAR1, HMBOX1, TERF1, SLC19A1, PINX1, TERT, HSP90AA1, WRAP53, CNOT12, MRE11, CTC1, RAD51, NHP2, HSP90AB1, SLX1A,
ZSCAN4, PTGES3, RAD50, POLR1A

Gene set: telomere maintenance via telomere lengthening
Any process that contributes to the maintenance of proper telomeric length and structure by affecting and monitoring the activity of telomeric proteins and lengthening the telomeric DNA. (Gene Ontology, GO_0010833)
Link: http://amigo.geneontology.org/amigo/term/GO:0010833
